Warburg micro syndrome 1
Homo sapiens, GenCC gene-disease validity submissions

Identifier: MONDO:0010822

Genes (1):
- RAB3GAP1 (RAB3 GTPase activating protein catalytic subunit 1): strong (autosomal recessive, Labcorp Genetics (formerly Invitae)) PMID:23420520 PMID:26852512; definitive (autosomal recessive, G2P) PMID:10465117 PMID:15216543
